15-oxoprostaglandin 13-reductase [NAD(P)+] activity
Bos taurus, Gene Ontology annotations

Catalysis of the reaction: 13,14-dihydro-15-oxo-prostaglandin E2 + NAD(P)+ = 15-oxoprostaglandin E2 + H+ + NAD(P)H.

Identifier: GO:0047522
Synonyms: (5Z)-(15S)-11alpha-hydroxy-9,15-dioxoprostanoate:NAD(P)+ delta13-oxidoreductase activity; 15-oxo-Delta(13)-prostaglandin reductase activity; 15-oxoprostaglandin 13-oxidase [NAD(P)+] activity; 15-oxoprostaglandin 13-oxidase activity
Parent terms: is a oxidoreductase activity, acting on the CH-CH group of donors, NAD or NADP as acceptor
Aspect: molecular function
Evidence codes: IBA biological aspect of ancestor; IEA electronic annotation; ISS sequence or structural similarity

Genes annotated directly (4):
- A0AAA9SHN2: enables, IEA
- PTGR1 (prostaglandin reductase 1): enables, IEA; IBA; ISS
- PTGR2 (prostaglandin reductase 2): enables, IEA; ISS; IBA
- PTGR3 (prostaglandin reductase 3): enables, IEA; ISS; IBA
